Organism: Homo sapiens
Source: ChEA3 tissue library, upper GI
Content: genes co-expressed with the factor in samples of this tissue

Co-expressed genes (300):
GUSBP1, LMOD2, SPDYE15, DUXAP9, MYH6, GS1-259H13.13, SEC22B, PTCHD3P1, PLGLB2, ULK4P2, LINC01347, IQANK1, SRD5A2, OR8T1P, TEX12, CA3, AF001550.9, RP11-464D20.2, NBEAP3, ANKRD18CP, KRT73, RP11-702H23.2, STRIP1, LINC00674, AC131097.4,
RPL23AP1, TRGV4, FGL1, MYOT, RNY4P13, LRRC77P, KLF17P2, DEFB109B, ANTXRLP1, RP11-58C22.1, RP11-303G3.6, AC114737.3, TRGV5, MYBPC1, BLID, AQP2, CTD-2285G11.1, PPP1R2P1, TRBV27, AC010642.2, AC096579.13, HHATL, RP11-23J9.6, AP005242.1, MT1DP,
RP11-84A14.6, TMSB4XP6, RP11-369J21.13, SIGLEC22P, AC003958.1, KRT41P, RP11-1036E20.7, CYP4A26P, TRGV2, OR5BK1P, DPPA2P4, SNX18P26, RP11-403I13.9, AC018804.6, GPR79P, BP-2171C21.2, RP11-141C7.5, CLDN34, RP11-96A1.4, RP11-15B24.3, WHR1B, SAA4, RP11-645C24.4, C5orf67, ADAM21,
RP11-69H7.2, RP11-193F5.4, AL450992.6, ACOT6, AC007272.3, RP11-392E22.5, CH17-478G19.2, PDZK1P1, LDC1P, RP11-231I13.2, REG3G, RP11-1221G12.2, TSSK2, ORM1, PCBP2P1, RP11-885B4.2, RBMY2CP, RBMY2DP, IMPA1P1, PGBD4P3, OOSP1, NBPF5P, RP11-119F19.4, OR6E1P, CTD-2547E10.6,
TUBA3E, CYP4F25P, RBMY2BP, AGAP13P, BMS1P21, OR5BT1P, IGKJ2, SAA2-SAA4, OR1H1P, OR52V1P, RP3-511B24.5, OR7E28P, TTN, IGHGP, RP11-690I21.3, TSSK1B, PARP4P3, ANTXRL, AC010547.9, IGKJ1, ANKRD20A17P, IFITM4P, RP11-81A22.5, TPBGL, GRIFIN,
NUP210P3, SFTA3, HCG22, RP11-236F9.2, XXBAC-BPG32J3.20, RP11-157L3.6, RP11-132M7.2, RP11-274B21.13, SYT14P1, TRGV1, RP5-1173I20.1, FRG2KP, RP11-402G3.5, AP002884.2, AC055876.1, NUS1P2, MED28P7, RP11-65N13.6, RP11-55J15.2, ADPRHL1, KRTAP5-2, AC007389.1, CAPN3, AC144568.4, RP11-100G15.12,
RP11-741G21.1, RP11-404P21.9, MRPS6P2, CALML3, CYP2G1P, RP11-506K19.1, SLC25A24P1, RP11-495P10.10, RP11-403P17.5, AC027682.1, IGKJ4, PRSS51, RPL29P23, BMS1P7, RP11-402G3.3, AC004381.8, DRC11L, FAM25BP, UBE2Q2P11, PKD1L3, RP11-73B2.6, SPATA20P1, RP11-192N10.2, LILRA3, DDIT4L,
KRT37, PFN1P10, OR6F1, EAF1, RP11-12A20.11, CEACAM20, XXBAC-BPG181B23.6, NBPF7P, CTD-2313N18.7, UBE2L2, UBE2L4, FAM90A12, RNASE2, AC073464.7, RP13-228J13.10, GCSHP3, TRGV3, AKR1C8, HPD, CADM3, KCNK4, CDRT15, ZP3RP, ZNF154, RP11-262H14.11,
RP11-403I13.4, PPP1R2, MT1CP, UMOD, RP3-465N24.5, C3orf85, OR5BA1P, RNF2P1, CTC-250P20.2, RAB40AL, SLC6A21P, MYH7, BMS1P3, RP13-210D15.9, KRT8P47, EIF4BP2, RPL23AP51, SERTM2, ENPP7P4, CATSPERZ, GARIN4, RP11-848G14.2, MAGEB17, SPTLC1P1, RBMY2AP,
SPDYE18, RP1-172N19.1, RP11-119D9.4, ZNF705EP, HMGN2P27, RP13-210D15.4, ST3GAL1P1, DUXAP8, PYY2, IGKV1D-33, VWFP1, DPYS, NIPA2P1, RP11-613H2.1, SIGLEC6, FAM187B2P, TUBA3D, RPL23AP25, IGHE, RP11-119J18.1, CSPG4P13, RP11-403F21.4, BTNL10P, PRAC2, CPO,
RP11-23J9.7, CTTNBP2NL, HSFY2, VENTXP6, RP11-343C2.7, RNF126P1, RP11-440I14.4, HSD3BP5, FAM238A, RP11-508N22.9, RP11-474N8.9, KRT18P60, CLCA3P, UOX, AC012501.3, GKN3P, NLRP3P1, RP11-343C2.9, ENPP7P3, GOLGA8M, RP11-454P7.3, NRN1L, IGKJ3, PRR13P1, HMGN2P20,
XX-FW81066F1.2, TRIM17, PAGE5, C8B, OR52H2P, FAM25A, RP11-211N8.3, PRSS44P, FAM25C, CACNA1S, CTD-2575K13.6, MRPL35P3, PSPC1P1, TRPV5, VPS11, RP11-346M5.1, RP11-50E11.2, CRP, FDPSP7, AL365273.1, TRPC5OS, CTD-2007N20.1, HNRNPA1P7, FAM91A3P, OR10AB1P

Transcription factor: LEF1 (lymphoid enhancer binding factor 1)
